regulation of defense response to bacterium
Canis lupus familiaris, Gene Ontology annotations

Any process that modulates the frequency, rate or extent of defense response to bacterium.

Identifier: GO:1900424
Synonyms: regulation of defence response to bacteria; regulation of defence response to bacterium; regulation of defense response to bacteria
Parent terms: is a regulation of response to biotic stimulus; is a regulation of defense response; is a regulation of response to external stimulus
Regulates: regulates defense response to bacterium
Child terms with annotated genes: negative regulation of defense response to bacterium (2); positive regulation of defense response to bacterium (7)
Aspect: biological process
Evidence codes: IEA electronic annotation

Genes annotated directly (1):
- SYT11 (synaptotagmin 11): involved in, IEA

Further genes annotated to more specific terms (8):
- DUOX1 (dual oxidase 1)
- EMILIN1 (elastin microfibril interfacer 1)
- EMILIN2 (elastin microfibril interfacer 2)
- HAVCR2 (hepatitis A virus cellular receptor 2)
- KLK7 (kallikrein related peptidase 7)
- MAPKBP1 (mitogen-activated protein kinase binding protein 1)
- MMRN2 (multimerin 2)
- NLRP10 (NLR family pyrin domain containing 10)
